# pantothenate kinase activity

Organism: Xenopus tropicalis
Source: Gene Ontology annotations
Aspect: molecular function
Evidence codes: IBA biological aspect of ancestor; IEA electronic annotation

Catalysis of the reaction: ATP + pantothenate = ADP + D-4'-phosphopantothenate.

Genes annotated directly (4):
- pank1 (pantothenate kinase 1): enables, IEA; IBA
- pank2 (pantothenate kinase 2): enables, IEA; IBA
- pank3 (pantothenate kinase 3): enables, IEA; IBA
- pank4 (pantothenate kinase 4): enables, IEA

Shown not to apply (1):
- pank4 : enables, IBA

Identifier: GO:0004594
Parent terms: is a kinase activity; is a phosphotransferase activity, alcohol group as acceptor
